Organism: Homo sapiens
Source: DSigDB
Evidence: kinase inhibitor profiling, Roche panel

Targets (2):
- GSK3A (glycogen synthase kinase 3 alpha): Ki 5.01187 nM
- GSK3B (glycogen synthase kinase 3 beta): Ki 5.01187 nM

Compound: Kinome_2301
